amylin receptor activity
Macaca mulatta, Gene Ontology annotations

Combining with amylin to initiate a change in cell activity.

Identifier: GO:0097643
Parent terms: is a calcitonin family receptor activity
Aspect: molecular function
Evidence codes: IEA electronic annotation

Genes annotated directly (3):
- CALCR (calcitonin receptor): enables, IEA
- RAMP1 (receptor activity modifying protein 1): enables, IEA
- RAMP3 (receptor activity modifying protein 3): enables, IEA
